# nitrogenous bisphosphonate pharmacodynamics pathway

Organism: Homo sapiens
Source: Rat Genome Database Pathway Ontology annotations
Evidence codes: EXP inferred from experiment

The pathway of nitrogenous bisphosphonate-target interaction and of the biochemical or physiological responses to them. They include alendronate, ibandronate, pamidronate or risedronate. Genetic variations can cause differences in the response of the organism to the drug.

Genes annotated directly: EXP from SMPDB (22):
ACAT2, CYP51A1, DHCR24, EBP, FDFT1, FDPS, GGPS1, HMGCR, HMGCS1, HSD17B7, IDI1, LIPA, LSS, MSMO1, MVD, MVK, NSDHL, PMVK, SC5D, SOAT1, SQLE, TM7SF2

Identifier: PW:0001624
Parent terms: is a nitrogenous bisphosphonate drug pathway
Child terms with annotated genes: risedronate pharmacodynamics pathway (22); alendronate pharmacodynamics pathway (22); pamidronate pharmacodynamics pathway (22)
